Organism: Homo sapiens
Source: ChEA3, Enrichr query co-occurrence library
Content: the 300 genes that most often appear with the factor in gene lists submitted for enrichment analysis

Co-occurring genes (298):
EGR1, HNRNPU, ZNF14, NCOA3, ZNF394, ZNF91, ZNF124, DDIT4, FOS, POLR1B, JUN, CRCP, AURKB, ZNF430, COLEC11, BHLHE40, HHAT, N4BP2, ZNF786, ATF3, HOOK2, TRAF3, PMAIP1, PDPK1, ZNF682,
ZMAT3, BIRC3, ITM2C, ZNF557, LRIG1, KLHL24, BTG2, TXNIP, FKBP14, ID2, PPP1R15A, YRDC, IRS2, XRCC2, GADD45A, SRCAP, AHCTF1, ADM, GDPD1, SNAPC1, FEM1C, JUNB, RGS2, GNPDA1, MYC,
IER3, RPL7L1, CTDSP2, KLHL28, THBS1, CISD2, PHLDA1, IRF1, KLF6, TP53INP1, ZNF549, CHD6, RHOB, ZNF652, LCOR, ZNF670, ZNF264, ID1, ZNF791, ZNF253, ZNF486, MIGA1, ID3, USP49, PTP4A3,
MELTF, NOTCH1, AHR, IFIT3, ZNF773, TIPARP, PXDN, CDKN1A, GADD45B, MAFF, RGS16, KLF10, CXCL8, ZNF675, CXCR4, HECA, MCL1, POLR1G, WDR74, HAUS2, SLC7A5, MYLIP, ZNF566, F2R, ZNF426,
BLZF1, CCL5, ZNF160, CREB1, KLF4, MXD1, MBTD1, ZNF281, DHX9, HSD17B7P2, PNPT1, TRIM13, DUSP12, SERPINB8, NMT2, MLF2, SERTAD1, ZFP36, SMIM29, EPRS1, PIGU, KDM3A, MAP3K8, PCLAF, MRPS12,
CDKN2AIP, PCDHB16, MAGT1, SIRT1, ZNF627, INSIG1, CEP19, LRRFIP1, FLNB, SLC35E1, CITED2, DDIT3, ARRDC3, IL17RD, DTWD2, INIP, VSIG2, CAV1, SP4, PGF, PPY, GATD3, ZNF738, NOCT, STRIP2,
SOCS2, FADS1, ARID4B, DUSP5, ZNF480, INSL3, DLEC1, CD83, SDE2, TMEM267, MCM2, MARCKSL1, SESN2, POLR2D, RESF1, CHAC1, DUSP4, MKNK2, NUBPL, FANCA, PER2, MCM8, ZNF483, SGK1, OSER1,
IFI6, CCN2, SSTR2, ZNF551, NR4A2, PLIN2, ORC6, CHRNA5, DUSP6, PGAP3, ZNF440, ZNF136, GCLM, HOOK1, EXO5, CD68, ERAP2, TUFT1, IER5, PRKCSH, FZD9, PKN1, HBEGF, TNFAIP3, CEMIP2,
ASNS, BTG1, ABCB1, MSH6, ZNF267, ZNF320, GDF15, EFNA2, STK17B, ZFP36L2, ZNF121, ZNF92, RSRP1, DHX8, LPP, PLPPR3, IVNS1ABP, RND3, PRNP, USP1, WEE1, B3GNT2, MRPS7, TUBB2A, SGK3,
STAT1, CFLAR, DENR, SLC38A1, GJD3, ADAM17, HIF1A, DAPP1, CHD9, MYB, IFRD1, NFKBIA, LGMN, TNRC6B, CELSR1, ZKSCAN1, GLUL, FNDC3B, PPM1K, KLHL15, AKAP12, TSC22D1, TRIB1, BCL6, ZNF100,
RBBP5, MRTFA, ISG20L2, PPM1D, DNPEP, TSPYL2, MTCH1, CNST, PTGS2, GALNT3, DDX51, MBD4, BAG3, H2AC6, SMAD7, ZNF107, TMT1A, ASPM, SLC30A1, DCLRE1C, RBM12B, CYCS, NCOA7, ARID5B, MAP2K6,
XBP1P1, ZFP36L1, IDI1, IFIT2, ZNF562, H2BC5, ZNF266, KDM5B, ATP1B1, EFNA1, CHD7, RBBP4, SEMA3E, KLF2, TFDP2, RBM3, MDM2, ARID5A, ABL2, TRIB3, ADNP, SNIP1, EVI5

Transcription factor: ZNF669 (zinc finger protein 669)
